Organism: Danio rerio
Source: Alliance of Genome Resources disease annotations
Evidence codes: IEA electronic annotation

Associated genes (1):
- adgrg1 (adhesion G protein-coupled receptor G1): implicated via orthology, IEA based on ADGRG1 (Hsa)

Disease: complex cortical dysplasia with other brain malformations 14A
A complex cortical dysplasia with other brain malformations that is characterized by a global developmental delay with impaired intellectual development, motor delay, poor speech development, and early-onset seizures, often focal or atypical absence and that has material basis in homozygous mutation in the ADGRG1 gene on chromosome 16q21.
Identifier: DOID:0080922
Synonyms: BFPP; bilateral frontoparietal polymicrogyria; CDCBM14A; cerebellar ataxia with neuronal migration defect; complex cortical dysplasia with other brain malformations 14A, (bilateral frontoparietal)
Parent terms: is a autosomal recessive disease; is a polymicrogyria; is a complex cortical dysplasia with other brain malformations
